Set: fibroma
Species: Homo sapiens
Database: Harmonizome dataset HPO Gene-Disease Associations
Link: http://compbio.charite.de/hpoweb/showterm?id=HP:0010614
Set type: phenotype
Association: gene-phenotype associations by mapping disease genes to disease phenotypes
Measurement: association by data aggregation

Genes (31):
- TSC1 (TSC complex subunit 1)
- KRT17 (keratin 17)
- NF1 (neurofibromin 1)
- SOS1 (SOS Ras/Rac guanine nucleotide exchange factor 1)
- NF2 (NF2, moesin-ezrin-radixin like (MERLIN) tumor suppressor)
- DHCR24 (24-dehydrocholesterol reductase)
- MEN1 (menin 1)
- PDGFRA (platelet derived growth factor receptor alpha)
- PTCH1 (patched 1)
- PLCD1 (phospholipase C delta 1)
- MSH6 (mutS homolog 6)
- SDHC (succinate dehydrogenase complex subunit C)
- SUFU (SUFU negative regulator of hedgehog signaling)
- PDGFRB (platelet derived growth factor receptor beta)
- PTCH2 (patched 2)
- PIK3CA (phosphatidylinositol-4,5-bisphosphate 3-kinase catalytic subunit alpha)
- AKT1 (AKT serine/threonine kinase 1)
- SDHB (succinate dehydrogenase complex iron sulfur subunit B)
- MLH1 (mutL homolog 1)
- SDHD (succinate dehydrogenase complex subunit D)
- FLNA (filamin A)
- KLLN (killin, p53 regulated DNA replication inhibitor)
- PTEN (phosphatase and tensin homolog)
- SPRED1 (sprouty related EVH1 domain containing 1)
- ANTXR2 (ANTXR cell adhesion molecule 2)
- KIT (KIT proto-oncogene, receptor tyrosine kinase)
- HRAS (HRas proto-oncogene, GTPase)
- APC (APC regulator of Wnt signaling pathway)
- KRAS (KRas proto-oncogene, GTPase)
- MSH2 (mutS homolog 2)
- TSC2 (TSC complex subunit 2)
